dementia
Homo sapiens, Enrichr library OMIM Expanded

Set type: genes associated with a disease
Resource: http://www.omim.org/downloads

Genes (89):
- ADCY1 (adenylate cyclase 1)
- ADCY2 (adenylate cyclase 2)
- ADCY5 (adenylate cyclase 5)
- ADORA2A (adenosine A2a receptor)
- ADRB2 (adrenoceptor beta 2)
- AHR (aryl hydrocarbon receptor)
- AIP (AHR interacting HSP90 co-chaperone)
- AKAP13 (A-kinase anchoring protein 13)
- APC (APC regulator of Wnt signaling pathway)
- APP (amyloid beta precursor protein)
- ARHGEF4 (Rho guanine nucleotide exchange factor 4)
- ARNT (aryl hydrocarbon receptor nuclear translocator)
- AXIN2 (axin 2)
- BUB1 (BUB1 mitotic checkpoint serine/threonine kinase)
- CAV1 (caveolin 1)
- CAV3 (caveolin 3)
- CCND1 (cyclin D1)
- CDK1 (cyclin dependent kinase 1)
- CDX2 (caudal type homeobox 2)
- CEBPA (CCAAT enhancer binding protein alpha)
- CGA (glycoprotein hormones, alpha polypeptide)
- CHMP2B (charged multivesicular body protein 2B)
- CREB1 (cAMP responsive element binding protein 1)
- CREBBP (CREB binding lysine acetyltransferase)
- CRHR1 (corticotropin releasing hormone receptor 1)
- CSNK2A1 (casein kinase 2 alpha 1)
- CSNK2A2 (casein kinase 2 alpha 2)
- CTBP1 (C-terminal binding protein 1)
- CTNNB1 (catenin beta 1)
- CXCR2 (C-X-C motif chemokine receptor 2)
- DRD1 (dopamine receptor D1)
- DRD2 (dopamine receptor D2)
- EGFR (epidermal growth factor receptor)
- EP300 (EP300 lysine acetyltransferase)
- FOS (Fos proto-oncogene, AP-1 transcription factor subunit)
- FUS (FUS DNA/RNA binding protein)
- GIPC1 (GIPC PDZ domain containing family member 1)
- GNAI2 (G protein subunit alpha i2)
- GNAQ (G protein subunit alpha q)
- GNAS (GNAS complex locus)
- GTF2B (general transcription factor IIB)
- HDAC2 (histone deacetylase 2)
- HMGA2 (high mobility group AT-hook 2)
- HNF1A (HNF1 homeobox A)
- HNF1B (HNF1 homeobox B)
- HNF4A (hepatocyte nuclear factor 4 alpha)
- HSP90AA1 (heat shock protein 90 alpha family class A member 1)
- IGF1R (insulin like growth factor 1 receptor)
- IQGAP1 (IQ motif containing GTPase activating protein 1)
- ITM2B (integral membrane protein 2B)
- JAK1 (Janus kinase 1)
- JAK2 (Janus kinase 2)
- KPNA2 (karyopherin subunit alpha 2)
- LHB (luteinizing hormone subunit beta)
- LHCGR (luteinizing hormone/choriogonadotropin receptor)
- MAPT (microtubule associated protein tau)
- MEN1 (menin 1)
- NCOR2 (nuclear receptor corepressor 2)
- NFKB1 (nuclear factor kappa B subunit 1)
- NHERF1 (NHERF family PDZ scaffold protein 1)
- NR2F1 (nuclear receptor subfamily 2 group F member 1)
- OPRD1 (opioid receptor delta 1)
- PARK7 (Parkinsonism associated deglycase)
- PIK3R1 (phosphoinositide-3-kinase regulatory subunit 1)
- PLAG1 (PLAG1 zinc finger)
- POU2F1 (POU class 2 homeobox 1)
- PPARA (peroxisome proliferator activated receptor alpha)
- PPP2CA (protein phosphatase 2 catalytic subunit alpha)
- PRKACA (protein kinase cAMP-activated catalytic subunit alpha)
- PSEN1 (presenilin 1)
- PTGIR (prostaglandin I2 receptor)
- PTK2 (protein tyrosine kinase 2)
- PTPN13 (protein tyrosine phosphatase non-receptor type 13)
- PTPRK (protein tyrosine phosphatase receptor type K)
- PTPRU (protein tyrosine phosphatase receptor type U)
- RELA (RELA proto-oncogene, NF-kB subunit)
- RGS18 (regulator of G protein signaling 18)
- SMAD1 (SMAD family member 1)
- SNCA (synuclein alpha)
- SNCB (synuclein beta)
- STAT3 (signal transducer and activator of transcription 3)
- TFAP2A (transcription factor AP-2 alpha)
- THRA (thyroid hormone receptor alpha)
- TNF (tumor necrosis factor)
- TRPM7 (transient receptor potential cation channel subfamily M member 7)
- TSHB (thyroid stimulating hormone subunit beta)
- TSHR (thyroid stimulating hormone receptor)
- VCP (valosin containing protein)
- VIPR1 (vasoactive intestinal peptide receptor 1)
